Seckel syndrome 6
Xenopus laevis, Alliance of Genome Resources disease annotations

A Seckel syndrome that has material basis in homozygous mutation in the CEP63 gene on chromosome 3q22.

Identifier: DOID:0070006
Synonyms: CEP63-RELATED CONDITION; SCKL6
Parent terms: is a Seckel syndrome
Evidence codes: IEA electronic annotation

Associated genes (2):
- cep63.S (centrosomal protein 63kDa S homeolog): implicated via orthology, IEA based on CEP63 (Hsa)
- cep63.L (centrosomal protein 63kDa L homeolog): implicated via orthology, IEA based on CEP63 (Hsa)
